Organism: Homo sapiens
Source: DISEASES (Jensen lab), knowledge channel; confidence from 1 to 5

Genes annotated directly (2):
- ABCA4 (ATP binding cassette subfamily A member 4): confidence 5, MedlinePlus
- ELOVL4 (ELOVL fatty acid elongase 4): confidence 5, MedlinePlus

Term: Stargardt disease
An age related macular degeneration that is characterized by progressive vision loss usually to the point of legal blindness.
Identifier: DOID:0050817
Synonyms: juvenile macular degeneration; Stargardt's disease; Stargardt macular degeneration; STGD
Parent terms: is a age related macular degeneration
